neuron degeneration
Caenorhabditis elegans, WormBase phenotype annotations

Cells specialized for receiving, conducting and transmitting impulses in the nervous system are observed to undergo a dramatic decrease in cell volume, collapse of the vacuoles and processes, and complete disintegration of the plasma membrane and most organelles.

Identifier: WBPhenotype:0000179
Parent terms: is a cell degeneration; is a neuron morphology variant
Child terms with annotated genes: axonal degeneration (4)

Genes whose perturbation gives this phenotype (24):
- clp-1 (Calpain clp-1): (RNAi) WBPaper00027349
- zag-1 (Zinc finger E-box-binding homeobox protein zag-1): (RNAi) WBPaper00065560
- mec-4 (Degenerin mec-4): (allele) WBPaper00000502; (allele) WBPaper00032072
- deg-1 (Degenerin deg-1): (allele) WBPaper00001299; (allele) WB:WBVar00241639
- asp-3 (Aspartic protease 3): (RNAi) WBPaper00027349
- chtb-1 (Chitin binding domain (ChtBD2) containing chtb-1): (RNAi) WBPaper00065560
- swip-10 (Metallo-beta-lactamase domain-containing protein 1): (allele) WBPaper00053894
- egl-45 (Eukaryotic translation initiation factor 3 subunit A): (allele) WB:WBVar00089875
- lgg-1 (Protein lgg-1): (RNAi) WBPaper00029139
- cup-5 (Polycystin cation channel PKD1/PKD2 domain-containing protein): (RNAi) WBPaper00027349
- sod-1 (Superoxide dismutase): (allele) WBPaper00060682
- psd-1 (Phosphatidylserine decarboxylase beta chain): (RNAi) WBPaper00050263
- R10E11.6 (EF-hand domain-containing protein): (RNAi) WBPaper00027349
- aqp-2 (Aquaporin-9): (RNAi) WBPaper00065560
- hlh-13 (Helix-loop-helix protein 13): (allele) WBPaper00045920
- let-60 (Ras protein let-60): (allele) WBPaper00001133
- asp-4 (Aspartic protease 4): (RNAi) WBPaper00027349
- unc-86 (Transcription factor unc-86): (allele) WBPaper00001133
- let-363 (Target of rapamycin homolog): (RNAi) WBPaper00029139
- vha-2 (V-type proton ATPase 16 kDa proteolipid subunit c 3): (RNAi) WBPaper00027349
- xbp-1 (X-box-binding protein 1): (allele) WBPaper00058677
- coq-1 (All trans-polyprenyl-diphosphate synthase PDSS1): (RNAi) WBPaper00036704
- bec-1 (Beclin homolog): (RNAi) WBPaper00029139
- deg-3 (Acetylcholine receptor subunit alpha-type deg-3): (allele) WBPaper00036308

Further genes annotated to more specific terms (4):
- arf-5 (ADP-ribosylation factor)
- mec-7 (Tubulin beta-1 chain)
- mec-12 (Detyrosinated tubulin alpha-3 chain)
- mec-17 (Alpha-tubulin N-acetyltransferase 1;N-acetyltransferase domain-containing protein)
